RHOC (Homo sapiens): relations recorded in curated interaction databases

RHOC interacts with AAAS (BioGRID) [PMID 31871319]; ABCC1 (BioGRID) [PMID 31871319]; ABCC5 (BioGRID) [PMID 31871319]; ABCD3 (BioGRID) [PMID 31871319]; ABCE1 (BioGRID) [PMID 31871319]; ACBD5 (BioGRID) [PMID 31871319]; ACSL3 (BioGRID) [PMID 31871319]; ACTC1 (BioGRID) [PMID 31871319]; ACTR10 (IntAct/BioGRID) [PMID 28514442, 33961781]; ACVR1B (BioGRID) [PMID 31871319]; ADCY6 (BioGRID) [PMID 31871319]; ADCY9 (BioGRID) [PMID 31871319]; ADGRE5 (BioGRID) [PMID 31871319]; ADGRG6 (BioGRID) [PMID 31871319]; ADGRL1 (BioGRID) [PMID 31871319]; ADIPOR1 (BioGRID) [PMID 31871319]; AFG3L2 (BioGRID) [PMID 31871319]; AGR2 (BioGRID) [PMID 30575818]; ALDH3A2 (BioGRID) [PMID 31871319]; ALPL (BioGRID) [PMID 31871319]; ALYREF (BioGRID) [PMID 31871319]; ANKLE2 (BioGRID) [PMID 31871319]; ANKRD26 (BioGRID) [PMID 31871319]; ANLN (BioGRID) [PMID 31586073, 31871319]; ANO6 (BioGRID) [PMID 31871319].
RHOC interacts with ANTXR1 (BioGRID) [PMID 31871319, 34285210]; ANXA2 (BioGRID) [PMID 31871319]; AP2M1 (BioGRID) [PMID 31871319]; APEX1 (BioGRID) [PMID 28986522]; ARFIP1 (BioGRID) [PMID 31871319]; ARHGAP1 (IntAct/BioGRID/HPRD) [PMID 16189514, 31871319, 35271311]; ARHGAP32 (BioGRID) [PMID 31871319]; ARHGAP39 (BioGRID) [PMID 31871319]; ARHGAP5 (BioGRID) [PMID 31871319]; ARHGDIA (IntAct/BioGRID) [PMID 17353931, 26344197, 35271311, 36192543]; ARHGDIB (BioGRID) [PMID 26344197]; ARHGEF1 (IntAct/BioGRID) [PMID 28514442, 33961781]; ARHGEF11 (IntAct/BioGRID) [PMID 28514442, 33961781]; ARHGEF12 (IntAct/BioGRID) [PMID 28514442, 31871319, 33961781]; ARL13B (BioGRID) [PMID 31871319]; ARL6IP5 (BioGRID) [PMID 31871319]; ARL8B (BioGRID) [PMID 31871319]; ATAD1 (BioGRID) [PMID 31871319]; ATF2 (IntAct/BioGRID) [PMID 22304920]; ATP11A (BioGRID) [PMID 31871319]; ATP13A3 (BioGRID) [PMID 31871319]; ATP1A1 (BioGRID) [PMID 31871319]; ATP1B1 (BioGRID) [PMID 31871319]; ATP2B1 (BioGRID) [PMID 31871319]; ATP6AP1 (BioGRID) [PMID 31871319].
RHOC interacts with ATP6AP2 (BioGRID) [PMID 31871319]; ATP6V0A1 (BioGRID) [PMID 31871319]; ATP7A (BioGRID) [PMID 31871319]; ATXN7L1 (IntAct/BioGRID) [PMID 24981860]; AUP1 (BioGRID) [PMID 31871319]; AURKA (BioGRID) [PMID 31871319]; B2M (BioGRID) [PMID 31871319]; BAIAP2L1 (BioGRID) [PMID 31871319]; BASP1 (BioGRID) [PMID 31871319]; BCAP31 (BioGRID) [PMID 31871319]; BCR (BioGRID) [PMID 31871319]; BLTP1 (BioGRID) [PMID 31871319]; BMPR1A (BioGRID) [PMID 31871319]; BMPR2 (BioGRID) [PMID 31871319]; BRIX1 (BioGRID) [PMID 31871319]; BRK1 (BioGRID) [PMID 31871319]; BROX (BioGRID) [PMID 31871319]; BSG (BioGRID) [PMID 31871319]; C1QBP (BioGRID) [PMID 31871319]; C1orf198 (IntAct/BioGRID) [PMID 28514442, 33961781]; C2CD2 (BioGRID) [PMID 31871319]; CANX (BioGRID) [PMID 31871319]; CAV1 (BioGRID) [PMID 20460433, 31871319]; CAVIN1 (BioGRID) [PMID 31871319]; CBARP (BioGRID) [PMID 31871319].
RHOC interacts with CCDC115 (BioGRID) [PMID 31871319]; CCDC187 (BioGRID) [PMID 31871319]; CCDC47 (BioGRID) [PMID 31871319]; CCDC88A (BioGRID) [PMID 31871319]; CCN1 (BioGRID) [PMID 31871319]; CD320 (BioGRID) [PMID 31871319]; CD44 (BioGRID) [PMID 31871319]; CD99 (BioGRID) [PMID 31871319]; CDC42 (BioGRID) [PMID 31871319]; CDC42EP1 (BioGRID) [PMID 31871319]; CDCA3 (BioGRID) [PMID 31871319]; CDH2 (BioGRID) [PMID 31871319]; CDK2 (BioGRID) [PMID 21319273]; CDKAL1 (BioGRID) [PMID 31871319]; CEMIP2 (BioGRID) [PMID 31871319]; CEP89 (BioGRID) [PMID 31871319]; CFTR (IntAct) [PMID 26618866]; CISD1 (BioGRID) [PMID 31871319]; CISD2 (BioGRID) [PMID 31871319]; CIT (BioGRID/HPRD) [PMID 8543060, 31871319]; CKAP4 (BioGRID) [PMID 31871319]; CLCC1 (BioGRID) [PMID 31871319]; CLCN7 (BioGRID) [PMID 31871319]; CLEC16A (BioGRID) [PMID 36538041]; CLIP1 (IntAct) [PMID 19114595].
RHOC interacts with CLTC (BioGRID) [PMID 31871319]; CMIP (BioGRID) [PMID 31871319]; CNKSR1 (IntAct) [PMID 15670823]; CNNM3 (BioGRID) [PMID 31871319]; CNP (BioGRID) [PMID 31871319]; CPD (BioGRID) [PMID 31871319]; CPNE8 (BioGRID) [PMID 31871319]; CPT1A (BioGRID) [PMID 31871319]; CRIM1 (BioGRID) [PMID 31871319]; CSNK1G3 (BioGRID) [PMID 31871319]; CTNNA1 (BioGRID) [PMID 31871319]; CTNND1 (BioGRID) [PMID 31871319]; CTSA (IntAct/BioGRID) [PMID 28514442, 33961781]; CXADR (BioGRID) [PMID 31871319]; CXCR4 (BioGRID) [PMID 31871319]; CYB5B (BioGRID) [PMID 31871319]; CYP51A1 (BioGRID) [PMID 31871319]; DAAM1 (IntAct/BioGRID) [PMID 18218625, 28514442, 31871319, 33961781]; DAAM2 (IntAct/BioGRID) [PMID 28514442, 33961781]; DAG1 (BioGRID) [PMID 31871319]; DCBLD1 (BioGRID) [PMID 31871319]; DDOST (BioGRID) [PMID 31871319]; DDR2 (BioGRID) [PMID 31871319]; DDRGK1 (BioGRID) [PMID 31871319]; DDX50 (BioGRID) [PMID 31871319].
RHOC interacts with DDX52 (BioGRID) [PMID 31871319]; DDX54 (BioGRID) [PMID 31871319]; DDX56 (BioGRID) [PMID 31871319]; DEPDC1B (BioGRID) [PMID 31871319]; DHCR7 (BioGRID) [PMID 31871319]; DIAPH1 (BIND/IntAct/BioGRID/HPRD) [PMID 15864301, 18218625, 28514442, 31871319, 33961781]; DIAPH3 (BioGRID) [PMID 31871319]; DLG1 (BioGRID) [PMID 31871319]; DLG5 (BioGRID) [PMID 31871319]; DNAJC1 (BioGRID) [PMID 31871319]; DSC2 (BioGRID) [PMID 31871319]; DSG2 (BioGRID) [PMID 31871319]; DUT (BioGRID) [PMID 31871319]; ECT2 (BioGRID) [PMID 31586073]; EFNB1 (BioGRID) [PMID 31871319]; EFR3A (BioGRID) [PMID 31871319]; EGFR (BioGRID) [PMID 31871319]; EHD2 (BioGRID) [PMID 31871319]; EIF2AK3 (BioGRID) [PMID 31871319]; EIF3CL (BioGRID) [PMID 31871319]; EMC1 (BioGRID) [PMID 31871319]; EMC10 (BioGRID) [PMID 31871319]; EMC2 (BioGRID) [PMID 31871319]; EMC3 (BioGRID) [PMID 31871319]; EMC4 (BioGRID) [PMID 31871319].
RHOC interacts with EMC7 (BioGRID) [PMID 31871319]; EMC8 (BioGRID) [PMID 31871319]; EMD (BioGRID) [PMID 31871319]; EPB41L1 (BioGRID) [PMID 31871319]; EPB41L5 (BioGRID) [PMID 31871319]; EPHA2 (BioGRID) [PMID 31871319]; EPHA5 (BioGRID) [PMID 31871319]; EPHA7 (BioGRID) [PMID 31871319]; EPHB4 (BioGRID) [PMID 31871319]; ERBIN (BioGRID) [PMID 31871319]; ESR2 (BioGRID) [PMID 29509190]; ESYT1 (BioGRID) [PMID 31871319]; ESYT2 (BioGRID) [PMID 31871319]; EXD2 (BioGRID) [PMID 31871319]; EZH2 (BioGRID) [PMID 36517590]; FAF2 (BioGRID) [PMID 31871319]; FAM131B (BioGRID) [PMID 31871319]; FAM171A1 (BioGRID) [PMID 31871319]; FAM83B (BioGRID) [PMID 31871319]; FARP1 (BioGRID) [PMID 31871319]; FARSB (BioGRID) [PMID 31871319]; FAT1 (BioGRID) [PMID 31871319]; FAT4 (BioGRID) [PMID 31871319]; FBF1 (BioGRID) [PMID 31871319]; FBL (BioGRID) [PMID 31871319].
RHOC interacts with FERMT2 (BioGRID) [PMID 31871319]; FKBP8 (BioGRID) [PMID 31871319]; FLOT1 (BioGRID) [PMID 31871319]; FLOT2 (BioGRID) [PMID 31871319]; FLRT2 (BioGRID) [PMID 31871319]; FLVCR1 (BioGRID) [PMID 31871319]; FMNL2 (BioGRID) [PMID 31871319]; FNBP1 (IntAct) [PMID 16630611]; FNBP1L (IntAct) [PMID 16630611]; FNDC3A (BioGRID) [PMID 31871319]; FOXO1 (BioGRID) [PMID 36964488]; FRS2 (BioGRID) [PMID 31871319]; FYN (BioGRID) [PMID 31871319]; FZD6 (BioGRID) [PMID 31871319]; FZR1 (BioGRID) [PMID 33306668]; GANAB (BioGRID) [PMID 31871319]; GH1 (IntAct) [PMID 17353931]; GJA1 (BioGRID) [PMID 31871319]; GLB1 (IntAct/BioGRID) [PMID 28514442, 33961781]; GNA11 (BioGRID) [PMID 31871319]; GNA13 (BioGRID) [PMID 31871319]; GNAI2 (BioGRID) [PMID 31871319]; GNAI3 (BioGRID) [PMID 31871319]; GNAS (BioGRID) [PMID 31871319, 34285210]; GNB2 (BioGRID) [PMID 26344197].
RHOC interacts with GNB4 (BioGRID) [PMID 31871319]; GOLGA4 (BioGRID) [PMID 31871319]; GOLGA5 (BioGRID) [PMID 31871319]; GOLGA7 (BioGRID) [PMID 31871319]; GOLGB1 (BioGRID) [PMID 31871319]; GORASP2 (BioGRID) [PMID 31871319]; GOSR2 (BioGRID) [PMID 31871319]; GPAT4 (BioGRID) [PMID 31871319]; GPR89A (BioGRID) [PMID 31871319]; GPR89B (BioGRID) [PMID 31871319]; GPRC5A (BioGRID) [PMID 31871319]; H2AC4 (BioGRID) [PMID 31871319]; H2AC8 (BioGRID) [PMID 31871319]; HACD3 (BioGRID) [PMID 31871319]; HLA-A (BioGRID) [PMID 31871319]; HLA-B (BioGRID) [PMID 31871319]; HLA-C (BioGRID) [PMID 31871319]; HMOX2 (BioGRID) [PMID 31871319]; HNRNPUL2 (BioGRID) [PMID 31871319]; HPF1 (BioGRID) [PMID 35831314]; HPRT1 (BioGRID) [PMID 31871319]; HTT (BioGRID) [PMID 31871319]; IFNGR1 (BioGRID) [PMID 31871319]; IGF2R (BioGRID) [PMID 31871319]; IKBKE (IntAct) [PMID 17353931].
RHOC interacts with IL1RAP (BioGRID) [PMID 31871319]; IL6ST (BioGRID) [PMID 31871319]; IMMT (BioGRID) [PMID 31871319]; INF2 (BioGRID) [PMID 31871319]; IQGAP1 (IntAct/BioGRID) [PMID 17620407, 31871319]; IQGAP3 (BioGRID) [PMID 31871319]; ITCH (BioGRID) [PMID 31871319]; ITGA1 (BioGRID) [PMID 31871319]; ITGA5 (BioGRID) [PMID 31871319]; ITGA6 (BioGRID) [PMID 31871319]; ITGAV (BioGRID) [PMID 31871319]; ITGB1 (BioGRID) [PMID 31871319]; ITGB5 (BioGRID) [PMID 31871319]; ITPR1 (BioGRID) [PMID 31871319]; JAG1 (BioGRID) [PMID 31871319]; JAK1 (BioGRID) [PMID 31871319]; JPH1 (BioGRID) [PMID 31871319]; JUP (BioGRID) [PMID 31871319]; KIDINS220 (BioGRID) [PMID 31871319]; KIF14 (BioGRID) [PMID 31871319]; KIF23 (BioGRID) [PMID 31586073]; KIRREL1 (BioGRID) [PMID 31871319]; KMT2A (BioGRID) [PMID 36469134]; KPNA1 (BioGRID) [PMID 31871319]; KRIT1 (BioGRID) [PMID 31871319].
RHOC interacts with KTN1 (BioGRID) [PMID 31871319]; LAMP1 (IntAct/BioGRID) [PMID 29568061]; LAMTOR1 (BioGRID) [PMID 31871319]; LAMTOR2 (BioGRID) [PMID 31871319]; LAPTM4A (BioGRID) [PMID 31871319]; LBR (BioGRID) [PMID 31871319]; LEMD3 (BioGRID) [PMID 31871319]; LGALS8 (BioGRID) [PMID 34225486]; LGR4 (BioGRID) [PMID 31871319]; LLGL1 (BioGRID) [PMID 31871319]; LMAN1 (BioGRID) [PMID 31871319]; LMNA (BioGRID) [PMID 32344865]; LMNB1 (BioGRID) [PMID 31871319]; LMNB2 (BioGRID) [PMID 31871319]; LNPEP (BioGRID) [PMID 31871319]; LNX1 (BioGRID) [PMID 19701800, 36192543]; LONP1 (BioGRID) [PMID 31871319]; LPCAT1 (BioGRID) [PMID 31871319]; LRP10 (BioGRID) [PMID 31871319]; LRRC59 (BioGRID) [PMID 31871319]; LRRC8A (BioGRID) [PMID 31871319]; LSG1 (BioGRID) [PMID 31871319]; LSR (BioGRID) [PMID 31871319]; LYN (BioGRID) [PMID 31871319]; MACF1 (BioGRID) [PMID 31871319].
RHOC interacts with MACO1 (BioGRID) [PMID 31871319]; MACROH2A1 (BioGRID) [PMID 31871319]; MAPT (IntAct) [PMID 35063084]; MARCKS (BioGRID) [PMID 31871319]; MARK2 (BioGRID) [PMID 31871319]; MARK3 (BioGRID) [PMID 31871319]; MBOAT7 (BioGRID) [PMID 31871319]; MCAM (BioGRID) [PMID 31871319]; MCC (IntAct) [PMID 17353931]; MCTP2 (BioGRID) [PMID 31871319]; MCU (BioGRID) [PMID 31871319]; MET (BioGRID) [PMID 31871319]; MFAP3 (BioGRID) [PMID 31871319]; MFF (BioGRID) [PMID 31871319]; MFSD6 (BioGRID) [PMID 31871319]; MLF2 (BioGRID) [PMID 31871319]; MMGT1 (BioGRID) [PMID 31871319]; MOSPD2 (BioGRID) [PMID 31871319]; MPP7 (BioGRID) [PMID 31871319]; MPZL1 (BioGRID) [PMID 31871319]; MRPL16 (BioGRID) [PMID 31871319]; MTARC1 (BioGRID) [PMID 31871319]; MTARC2 (BioGRID) [PMID 31871319]; MTDH (BioGRID) [PMID 31871319]; MTG1 (BioGRID) [PMID 31871319].
RHOC interacts with MUC13 (BioGRID) [PMID 31871319]; MYO1E (BioGRID) [PMID 31871319]; MYO9B (BioGRID) [PMID 31871319]; MYOF (BioGRID) [PMID 31871319]; NCLN (BioGRID) [PMID 31871319]; NDC1 (BioGRID) [PMID 31871319]; NDFIP1 (BioGRID) [PMID 31871319]; NDFIP2 (BioGRID) [PMID 31871319]; NECTIN2 (BioGRID) [PMID 31871319]; NECTIN3 (BioGRID) [PMID 31871319]; NEDD8 (BioGRID) [PMID 31871319]; NOL6 (BioGRID) [PMID 31871319]; NOTCH1 (BioGRID) [PMID 31871319]; NOTCH2 (BioGRID) [PMID 31871319]; NSDHL (BioGRID) [PMID 31871319]; NSF (BioGRID) [PMID 31871319]; NUMB (BioGRID) [PMID 31871319]; NUP155 (BioGRID) [PMID 31871319]; NUP42 (BioGRID) [PMID 31871319]; NUS1 (BioGRID) [PMID 31871319]; OCLN (BioGRID) [PMID 31871319]; OLR1 (BioGRID) [PMID 31871319]; OSBPL3 (BioGRID) [PMID 31871319]; OSBPL8 (BioGRID) [PMID 31871319]; OSMR (BioGRID) [PMID 31871319].
RHOC interacts with PACSIN3 (BioGRID) [PMID 31871319]; PADI1 (BioGRID) [PMID 31871319]; PAFAH1B1 (BioGRID) [PMID 36192543]; PAK2 (BioGRID) [PMID 31871319]; PALM (BioGRID) [PMID 31871319]; PANX1 (BioGRID) [PMID 31871319]; PARD3 (BioGRID) [PMID 31871319]; PARD3B (BioGRID) [PMID 31871319]; PCDH17 (BioGRID) [PMID 31871319]; PCDH7 (BioGRID) [PMID 31871319]; PDE3B (BioGRID) [PMID 31871319]; PDZD8 (BioGRID) [PMID 31871319]; PEAK1 (BioGRID) [PMID 31871319]; PFN1 (IntAct/BioGRID) [PMID 9214622, 31871319]; PGRMC1 (BioGRID) [PMID 31871319]; PGRMC2 (BioGRID) [PMID 31871319]; PHLDB2 (BioGRID) [PMID 31871319]; PI4K2A (BioGRID) [PMID 31871319]; PI4KA (BioGRID) [PMID 31871319]; PIGU (BioGRID) [PMID 31871319]; PIK3R1 (BioGRID) [PMID 31871319]; PINX1 (IntAct) [PMID 17353931]; PKD2 (IntAct) [PMID 15123714]; PKHD1 (BioGRID) [PMID 31871319]; PKN2 (BioGRID) [PMID 31871319].
RHOC interacts with PKP4 (BioGRID) [PMID 31871319]; PLCB4 (BioGRID) [PMID 31871319]; PLEKHA1 (BioGRID) [PMID 31871319]; PLEKHG3 (BioGRID) [PMID 31871319]; PLXNA1 (BioGRID) [PMID 31871319]; PLXNB2 (BioGRID) [PMID 31871319]; PODXL (BioGRID) [PMID 31871319]; POR (BioGRID) [PMID 31871319]; PPA1 (BioGRID) [PMID 31871319]; PPAN (BioGRID) [PMID 31871319]; PPFIA1 (BioGRID) [PMID 31871319]; PPFIBP1 (BioGRID) [PMID 31871319]; PPIA (BioGRID) [PMID 31871319]; PPP1R9A (BioGRID) [PMID 31871319]; PPP3CA (BioGRID) [PMID 22939629]; PRDX1 (BioGRID) [PMID 31871319]; PRDX2 (BioGRID) [PMID 31871319]; PREB (BioGRID) [PMID 31871319]; PRKACA (BioGRID) [PMID 31871319]; PRKCD (BioGRID) [PMID 31871319]; PRKCI (BioGRID) [PMID 31871319]; PRKN (BioGRID) [PMID 35256949]; PRPSAP1 (BioGRID) [PMID 35831314]; PSIP1 (BioGRID) [PMID 31871319]; PTBP1 (BioGRID) [PMID 31871319].
RHOC interacts with PTDSS1 (BioGRID) [PMID 31871319]; PTPN1 (BioGRID) [PMID 31871319]; PTPN12 (IntAct/BioGRID) [PMID 31980649]; PTPN13 (BioGRID) [PMID 31871319]; PTPN2 (BioGRID) [PMID 31871319]; PTPRF (BioGRID) [PMID 31871319]; PTPRJ (BioGRID) [PMID 31871319]; PTPRK (BioGRID) [PMID 31871319]; PTPRS (BioGRID) [PMID 31871319]; PTRH2 (BioGRID) [PMID 31871319]; QSER1 (BioGRID) [PMID 31871319]; RAB11FIP1 (BioGRID) [PMID 31871319]; RAB1A (BioGRID) [PMID 31871319]; RAB1B (BioGRID) [PMID 31871319]; RAB23 (BioGRID) [PMID 31871319]; RAB2A (BioGRID) [PMID 31871319]; RAB32 (BioGRID) [PMID 31871319]; RAB5B (BioGRID) [PMID 31871319]; RAB7A (BioGRID) [PMID 31871319]; RAB8A (BioGRID) [PMID 31871319]; RAB9A (BioGRID) [PMID 31871319]; RABL3 (BioGRID) [PMID 31871319]; RAC1 (BioGRID) [PMID 26344197]; RAC3 (BioGRID) [PMID 26344197]; RACGAP1 (BioGRID) [PMID 31871319].
RHOC interacts with RAF1 (BioGRID) [PMID 36244648]; RALA (BioGRID) [PMID 31871319]; RAP1B (BioGRID) [PMID 31871319]; RAP1GDS1 (IntAct/BioGRID) [PMID 28514442, 33961781, 35271311]; RAP2C (BioGRID) [PMID 31871319]; RASA1 (BioGRID) [PMID 35831314]; RASAL2 (BioGRID) [PMID 31871319]; RELL1 (BioGRID) [PMID 31871319]; RELT (BioGRID) [PMID 31871319]; RETREG1 (BioGRID) [PMID 31871319]; RHOA (IntAct/BioGRID) [PMID 9214622, 28514442, 31871319, 31980649, 33961781, 35271311]; RHOB (BioGRID) [PMID 31871319]; RHOBTB3 (BioGRID) [PMID 31871319]; RICTOR (BioGRID) [PMID 31871319]; RIGI (BioGRID) [PMID 32513696]; RIPOR2 (IntAct/BioGRID) [PMID 25416956]; RIPOR3 (IntAct/BioGRID) [PMID 32296183]; RNF168 (BioGRID) [PMID 33865221]; ROBO1 (BioGRID) [PMID 31871319]; ROCK1 (BioGRID/HPRD) [PMID 8816443, 31871319, 34285210]; ROCK2 (BioGRID) [PMID 31871319]; ROR2 (BioGRID) [PMID 31871319]; RPL29 (BioGRID) [PMID 31871319]; RPN1 (BioGRID) [PMID 31871319]; RRAS2 (BioGRID) [PMID 31871319].
RHOC interacts with RRBP1 (BioGRID) [PMID 31871319]; RRS1 (BioGRID) [PMID 31871319]; RSL1D1 (BioGRID) [PMID 31871319]; RTKN (IntAct/BioGRID/HPRD) [PMID 8662891, 28514442, 33961781]; RTKN2 (IntAct/BioGRID) [PMID 28514442, 33961781]; SBF1 (BioGRID) [PMID 31871319]; SCAMP1 (BioGRID) [PMID 31871319]; SCARB1 (BioGRID) [PMID 31871319]; SCFD1 (BioGRID) [PMID 31871319]; SCRIB (BioGRID) [PMID 31871319]; SDCBP (BioGRID) [PMID 31871319]; SEC22B (BioGRID) [PMID 31871319]; SENP2 (BioGRID) [PMID 31871319]; SH3BP4 (BioGRID) [PMID 31871319]; SLC11A2 (BioGRID) [PMID 31871319]; SLC12A2 (BioGRID) [PMID 31871319]; SLC12A4 (BioGRID) [PMID 31871319]; SLC12A7 (BioGRID) [PMID 31871319]; SLC16A1 (BioGRID) [PMID 31871319]; SLC16A7 (BioGRID) [PMID 31871319]; SLC19A1 (BioGRID) [PMID 31871319]; SLC1A5 (BioGRID) [PMID 31871319]; SLC20A2 (BioGRID) [PMID 31871319]; SLC22A4 (BioGRID) [PMID 31871319]; SLC25A1 (BioGRID) [PMID 31871319].
RHOC interacts with SLC27A2 (BioGRID) [PMID 31871319]; SLC29A1 (BioGRID) [PMID 31871319]; SLC2A1 (BioGRID) [PMID 31871319]; SLC30A1 (BioGRID) [PMID 31871319]; SLC30A5 (BioGRID) [PMID 31871319]; SLC33A1 (BioGRID) [PMID 31871319]; SLC35B2 (BioGRID) [PMID 31871319]; SLC38A1 (BioGRID) [PMID 31871319]; SLC38A2 (BioGRID) [PMID 31871319]; SLC39A10 (BioGRID) [PMID 31871319]; SLC39A14 (BioGRID) [PMID 31871319]; SLC39A6 (BioGRID) [PMID 31871319]; SLC39A7 (BioGRID) [PMID 31871319]; SLC3A2 (BioGRID) [PMID 31871319]; SLC4A7 (BioGRID) [PMID 31871319]; SLC6A15 (BioGRID) [PMID 31871319]; SLC6A8 (BioGRID) [PMID 31871319]; SLC7A1 (BioGRID) [PMID 31871319]; SLC7A11 (BioGRID) [PMID 31871319]; SLC7A2 (BioGRID) [PMID 31871319]; SLC7A5 (BioGRID) [PMID 31871319]; SLC9A1 (BioGRID) [PMID 31871319]; SLCO4A1 (BioGRID) [PMID 31871319]; SLITRK4 (BioGRID) [PMID 31871319]; SLITRK5 (BioGRID) [PMID 31871319].
RHOC interacts with SLK (BioGRID) [PMID 31871319]; SMPD4 (BioGRID) [PMID 31871319]; SNAP23 (BioGRID) [PMID 31871319]; SNRPF (BioGRID) [PMID 31871319]; SNX27 (BioGRID) [PMID 31871319, 34315543]; SNX3 (BioGRID) [PMID 31871319]; SNX4 (BioGRID) [PMID 31871319]; SOAT1 (BioGRID) [PMID 31871319]; SOWAHC (BioGRID) [PMID 31871319]; SPCS1 (BioGRID) [PMID 31871319]; SPCS2 (BioGRID) [PMID 31871319]; SPCS3 (BioGRID) [PMID 31871319]; SPECC1 (BioGRID) [PMID 31871319]; SPTBN1 (BioGRID) [PMID 31871319]; SPTBN2 (BioGRID) [PMID 31871319]; SPTLC1 (BioGRID) [PMID 31871319]; SRP9 (BioGRID) [PMID 31871319]; SRPRA (BioGRID) [PMID 31871319]; SRPRB (BioGRID) [PMID 31871319]; SSR1 (BioGRID) [PMID 31871319]; STBD1 (BioGRID) [PMID 31871319]; STEAP3 (BioGRID) [PMID 31871319]; STIM1 (BioGRID) [PMID 31871319]; STIM2 (BioGRID) [PMID 31871319]; STK10 (BioGRID) [PMID 31871319].
RHOC interacts with STK11IP (BioGRID) [PMID 31871319]; STOM (BioGRID) [PMID 31871319]; STON2 (BioGRID) [PMID 31871319]; STT3A (BioGRID) [PMID 31871319]; STT3B (BioGRID) [PMID 31871319]; STX10 (BioGRID) [PMID 31871319]; STX16 (BioGRID) [PMID 31871319]; STX18 (BioGRID) [PMID 31871319]; STX3 (BioGRID) [PMID 31871319]; STX5 (BioGRID) [PMID 31871319]; STX6 (BioGRID) [PMID 31871319]; STX7 (BioGRID) [PMID 31871319]; STX8 (BioGRID) [PMID 31871319]; STXBP3 (BioGRID) [PMID 31871319]; SULT1A1 (BioGRID) [PMID 31871319]; SUN1 (BioGRID) [PMID 31871319]; SUN2 (BioGRID) [PMID 31871319]; SWSAP1 (IntAct) [PMID 31665741]; SYNE1 (BioGRID) [PMID 31871319]; SYNE2 (BioGRID) [PMID 31871319]; TACC1 (BioGRID) [PMID 31871319]; TENM2 (BioGRID) [PMID 31871319]; TFRC (BioGRID) [PMID 31871319]; TGFBR1 (BioGRID) [PMID 31871319]; THEM6 (BioGRID) [PMID 31871319].
RHOC interacts with TJP2 (BioGRID) [PMID 31871319]; TMCO1 (BioGRID) [PMID 31871319]; TMEM109 (BioGRID) [PMID 31871319]; TMEM131 (BioGRID) [PMID 31871319]; TMEM184B (BioGRID) [PMID 31871319]; TMEM185B (BioGRID) [PMID 31871319]; TMEM199 (BioGRID) [PMID 31871319]; TMEM209 (BioGRID) [PMID 31871319]; TMEM214 (BioGRID) [PMID 31871319]; TMEM237 (BioGRID) [PMID 31871319]; TMEM41B (BioGRID) [PMID 31871319]; TMEM59 (BioGRID) [PMID 31871319]; TMEM87A (BioGRID) [PMID 31871319]; TMEM9 (BioGRID) [PMID 31871319]; TMPO (BioGRID) [PMID 31871319]; TMX1 (BioGRID) [PMID 31871319]; TNFRSF10A (BioGRID) [PMID 31871319]; TNFRSF10B (BioGRID) [PMID 31871319]; TNFRSF1A (BioGRID) [PMID 31871319]; TNFRSF21 (BioGRID) [PMID 31871319]; TOP3B (BioGRID) [PMID 34709727]; TOR1AIP1 (BioGRID) [PMID 31871319]; TRAF6 (IntAct) [PMID 17353931]; TRIM47 (BioGRID) [PMID 31871319]; TRIM59 (BioGRID) [PMID 31871319].
RHOC interacts with TRIM67 (BioGRID) [PMID 36215168]; TRIP10 (IntAct) [PMID 16630611]; TRIP11 (BioGRID) [PMID 31871319]; TRMT10C (BioGRID) [PMID 31871319]; TRPM7 (BioGRID) [PMID 31871319]; TUBA1A (IntAct/BioGRID) [PMID 29568061]; UBAC2 (BioGRID) [PMID 31871319]; UBE2J1 (BioGRID) [PMID 31871319]; UBIAD1 (BioGRID) [PMID 31871319]; UBXN4 (BioGRID) [PMID 31871319]; UGCG (BioGRID) [PMID 31871319]; USE1 (BioGRID) [PMID 31871319]; USP33 (BioGRID) [PMID 31871319]; UTP18 (BioGRID) [PMID 31871319]; UTP20 (BioGRID) [PMID 31871319]; UTRN (BioGRID) [PMID 31871319]; VAMP2 (BioGRID) [PMID 31871319]; VAMP3 (BioGRID) [PMID 31871319]; VAMP7 (BioGRID) [PMID 31871319]; VANGL1 (BioGRID) [PMID 31871319]; VANGL2 (BioGRID) [PMID 31871319]; VAPA (BioGRID) [PMID 31871319]; VAPB (BioGRID) [PMID 31871319]; VASN (BioGRID) [PMID 31871319]; VCP (BioGRID) [PMID 31871319].
RHOC interacts with VHL (IntAct/BioGRID) [PMID 17353931]; VMA21 (BioGRID) [PMID 31871319]; VPS13A (BioGRID) [PMID 31871319]; VPS13B (BioGRID) [PMID 31871319]; VPS45 (BioGRID) [PMID 31871319]; VRK2 (BioGRID) [PMID 31871319]; VTI1A (BioGRID) [PMID 31871319]; VTI1B (BioGRID) [PMID 31871319]; WDR11 (BioGRID) [PMID 31871319]; WDR5 (BioGRID) [PMID 36469134]; WDR6 (BioGRID) [PMID 31871319]; WLS (BioGRID) [PMID 31871319]; WWP2 (BioGRID) [PMID 31871319]; XPR1 (BioGRID) [PMID 31871319]; YES1 (BioGRID) [PMID 31871319]; YKT6 (BioGRID) [PMID 31871319]; YWHAG (BioGRID) [PMID 31871319]; ZC3H14 (BioGRID) [PMID 33961781]; ZC3HAV1 (BioGRID) [PMID 31871319]; ZDHHC5 (BioGRID) [PMID 31871319]; ZMYM4 (IntAct/BioGRID) [PMID 28514442, 33961781].